crohn disease; crohn's disease
Homo sapiens, Harmonizome dataset GAD Gene-Disease Associations

disease cluster belonging to disease group immune (Genetic Association Database)

Set type: disease
Association: gene-disease associations curated from genetic association studies
Measurement: genetic association by data aggregation from genome-wide association and other genetic association studies

Genes (105):
- IRGM (immunity related GTPase M)
- SYMPK (symplekin scaffold protein)
- PTPN22 (protein tyrosine phosphatase non-receptor type 22)
- EXOC2 (exocyst complex component 2)
- TP53 (tumor protein p53)
- CCL2 (C-C motif chemokine ligand 2)
- NLRP12 (NLR family pyrin domain containing 12)
- NLRP8 (NLR family pyrin domain containing 8)
- ARPC1A (actin related protein 2/3 complex subunit 1A)
- NLRP2 (NLR family pyrin domain containing 2)
- CDHR4 (cadherin related family member 4)
- RNASET2 (ribonuclease T2)
- DOCK3 (dedicator of cytokinesis 3)
- HLA-DRB1 (major histocompatibility complex, class II, DR beta 1)
- USP4 (ubiquitin specific peptidase 4)
- LACC1 (laccase domain multifunctional purine nucleosidase 1)
- CFTR (CF transmembrane conductance regulator)
- RMI2 (RecQ mediated genome instability 2)
- ZNF365 (zinc finger protein 365)
- DLG5 (discs large MAGUK scaffold protein 5)
- NOD2 (nucleotide binding oligomerization domain containing 2)
- MBL2 (mannose binding lectin 2)
- IL23R (interleukin 23 receptor)
- ZNF266 (zinc finger protein 266)
- TAGAP (T cell activation RhoGTPase activating protein)
- GSDMB (gasdermin B)
- ATG16L1 (autophagy related 16 like 1)
- POU2F1 (POU class 2 homeobox 1)
- MDM2 (MDM2 proto-oncogene)
- GPC5 (glypican 5)
- RARRES2 (retinoic acid receptor responder 2)
- HERC2 (HECT and RLD domain containing E3 ubiquitin protein ligase 2)
- AMIGO3 (adhesion molecule with Ig like domain 3)
- ITLN1 (intelectin 1)
- FUT2 (fucosyltransferase 2 (H blood group))
- HORMAD2 (HORMA domain containing 2)
- RHOA (ras homolog family member A)
- CCL7 (C-C motif chemokine ligand 7)
- IL2RA (interleukin 2 receptor subunit alpha)
- STX8 (syntaxin 8)
- NLRP3 (NLR family pyrin domain containing 3)
- NKX2-3 (NK2 homeobox 3)
- NLRP5 (NLR family pyrin domain containing 5)
- BACH2 (BACH transcriptional regulator 2)
- TRAIP (TRAF interacting protein)
- FAF1 (Fas associated factor 1)
- UBE2L3 (ubiquitin conjugating enzyme E2 L3)
- NLRP10 (NLR family pyrin domain containing 10)
- RNF123 (ring finger protein 123)
- NLRP4 (NLR family pyrin domain containing 4)
- MST1 (macrophage stimulating 1)
- ZMIZ1 (zinc finger MIZ-type containing 1)
- CCNY (cyclin Y)
- TLR9 (toll like receptor 9)
- CDKAL1 (CDKAL1 threonylcarbamoyladenosine tRNA methylthiotransferase)
- TYK2 (tyrosine kinase 2)
- NLRP14 (NLR family pyrin domain containing 14)
- BCL3 (BCL3 transcription coactivator)
- MMD2 (monocyte to macrophage differentiation associated 2)
- SLC22A23 (solute carrier family 22 member 23)
- CARINH (colitis associated IRF1 antisense regulator of intestinal homeostasis)
- NLRP11 (NLR family pyrin domain containing 11)
- COX11 (cytochrome c oxidase copper chaperone COX11)
- TAB1 (TGF-beta activated kinase 1 (MAP3K7) binding protein 1)
- ATXN2L (ataxin 2 like)
- PTGER4 (prostaglandin E receptor 4)
- NLRP9 (NLR family pyrin domain containing 9)
- NICN1 (nicolin 1, tubulin polyglutamylase complex subunit)
- IP6K1 (inositol hexakisphosphate kinase 1)
- DENND1B (DENN domain containing 1B)
- GMPPB (GDP-mannose pyrophosphorylase B)
- TLR4 (toll like receptor 4)
- NLRP6 (NLR family pyrin domain containing 6)
- NLRP7 (NLR family pyrin domain containing 7)
- LTA (lymphotoxin alpha)
- LYRM4 (LYR motif containing 4)
- ERAP2 (endoplasmic reticulum aminopeptidase 2)
- PTPN2 (protein tyrosine phosphatase non-receptor type 2)
- TNF (tumor necrosis factor)
- ENTPD5 (ectonucleoside triphosphate diphosphohydrolase 5)
- NLRP13 (NLR family pyrin domain containing 13)
- CD14 (CD14 molecule)
- ORMDL3 (ORMDL sphingolipid biosynthesis regulator 3)
- IBD5 (inflammatory bowel disease 5)
- CADM1 (cell adhesion molecule 1)
- SLC11A1 (solute carrier family 11 member 1)
- DNMT3A (DNA methyltransferase 3 alpha)
- SMAD3 (SMAD family member 3)
- APEH (acylaminoacyl-peptide hydrolase)
- DAG1 (dystroglycan 1)
- DNAH12 (dynein axonemal heavy chain 12)
- STAT3 (signal transducer and activator of transcription 3)
- SLC22A5 (solute carrier family 22 member 5)
- AMT (aminomethyltransferase)
- SURF1 (SURF1 cytochrome c oxidase assembly factor)
- GPX1 (glutathione peroxidase 1)
- BSN (bassoon presynaptic cytomatrix protein)
- TLR2 (toll like receptor 2)
- CARD8 (caspase recruitment domain family member 8)
- CPEB4 (cytoplasmic polyadenylation element binding protein 4)
- TNFSF15 (TNF superfamily member 15)
- UBA7 (ubiquitin like modifier activating enzyme 7)
- IL10 (interleukin 10)
- HLA-DQA1 (major histocompatibility complex, class II, DQ alpha 1)
- NLRP1 (NLR family pyrin domain containing 1)
